proteolysis involved in cellular protein catabolic process (GO:0051603)
Caenorhabditis elegans, WormEnrichr library GO Biological Process GeneRIF

Set type: genes linked to the term through PubMed papers that mention both

Genes (12):
atx-3, cdc-48.1, cul-2, fer-1, let-99, lin-35, mei-1, mel-26, swip-10, tra-1, ubc-18, unc-89
